negative regulation of Ras protein signal transduction (GO:0046580)
Drosophila melanogaster, FlyEnrichr library GO Biological Process 2018

Set type: genes annotated to a Gene Ontology biological process

Genes (19):
msn, cv-c, chb, alph, RasGAP1, raskol, MESR4, sty, klu, S6kII, heix, Lk6, MESR3, Akap200, PlexB, MESR6, NFAT, Ptp61F, aop
